Organism: Homo sapiens
Source: Harmonizome dataset DISEASES Text-mining Gene-Disease Association Evidence Scores
Set type: disease
Association: gene-disease associations from automated text-mining of biomedical literature
Measurement: association by text-mining

Genes (29):
NUTM2B, CMAS, PLD1, GALE, YWHAE, NECTIN1, MB, HPD, ENO2, SLC17A5, DICER1, CALD1, HMGA2, PTER, MYOD1, NES, SHH, IGF2, B3GAT1, CHGA, WT1, CD4, TH, ALPG, ALPP,
ALPL, F8, MTOR, CCND1

Gene set: kidney sarcoma
A kidney cancer that is located_in the kidney's connective tissue. (Human Disease Ontology, DOID_4242)
